Organism: Homo sapiens
Source: Harmonizome dataset HMDB Metabolites of Enzymes
Set type: metabolite
Association: protein-metabolite associations by manual literature curation
Measurement: association by literature curation

Genes (26):
- APOC2 (apolipoprotein C2)
- CEL (carboxyl ester lipase)
- CES1 (carboxylesterase 1)
- DGAT1 (diacylglycerol O-acyltransferase 1)
- DGAT2 (diacylglycerol O-acyltransferase 2)
- GPAT3 (glycerol-3-phosphate acyltransferase 3)
- LIPC (lipase C, hepatic type)
- LIPE (lipase E, hormone sensitive type)
- LIPF (lipase F, gastric type)
- LIPG (lipase G, endothelial type)
- LPL (lipoprotein lipase)
- MGLL (monoglyceride lipase)
- MOGAT1 (monoacylglycerol O-acyltransferase 1)
- MOGAT2 (monoacylglycerol O-acyltransferase 2)
- MOGAT3 (monoacylglycerol O-acyltransferase 3)
- MTTP (microsomal triglyceride transfer protein)
- P4HB (prolyl 4-hydroxylase subunit beta)
- PLB1 (phospholipase B1)
- PLIN4 (perilipin 4)
- PNLIP (pancreatic lipase)
- PNLIPRP1 (pancreatic lipase related protein 1)
- PNLIPRP2 (pancreatic lipase related protein 2 (gene/pseudogene))
- PNLIPRP3 (pancreatic lipase related protein 3)
- PNPLA2 (patatin like domain 2, triacylglycerol lipase)
- PNPLA3 (patatin like domain 3, 1-acylglycerol-3-phosphate O-acyltransferase)
- PNPLA4 (patatin like domain 4, phospholipase and triacylglycerol lipase)

Set: TG(16:1(9Z)/14:0/16:1(9Z))[iso3]
Link: http://www.hmdb.ca/metabolites/HMDB10419
